GO term: regulation of defense response
Species: Caenorhabditis elegans
Database: Gene Ontology annotations
Description: Any process that modulates the frequency, rate or extent of a defense response.
Identifier: GO:0031347
Parent terms: is a regulation of response to stress
Regulates: regulates defense response
Child terms with annotated genes: regulation of antimicrobial humoral response (5); negative regulation of defense response (9); positive regulation of defense response (11); regulation of innate immune response (14); regulation of defense response to virus (1); regulation of inflammatory response (1); regulation of defense response to fungus (2); regulation of defense response to bacterium (5)
Aspect: biological process
Evidence codes: IEA electronic annotation

Genes annotated directly (1):
- pmk-1 (Mitogen-activated protein kinase pmk-1): involved in, IEA

Further genes annotated to more specific terms (25):
akir-1, atf-7, crn-7, daf-16, dve-1, fat-3, hda-1, hecw-1, hlh-30, K07B1.7, kgb-1, nhr-14, nol-6, nuc-1, octr-1, snf-12, sta-2, tir-1, tomm-70, tpa-1, unc-55, vhp-1, Y17G9B.5, Y77E11A.12, zip-3
